Gene class: Serine/threonine-protein kinase
Species: Homo sapiens
Database: Human Protein Atlas

Genes (383):
AAK1, ACVR1, ACVR1B, ACVR1C, ACVR2A, ACVR2B, ACVRL1, ADCK1, ADCK2, ADCK5, AKT1, AKT2, AKT3, ALPK1, ALPK2, ALPK3, AMHR2, ANKK1, ARAF, ATM, ATR, AURKA, AURKB, AURKC, BCR,
BMP2K, BMPR1A, BMPR1B, BMPR2, BRAF, BRSK1, BRSK2, BUB1, BUB1B, CAMK1, CAMK1D, CAMK1G, CAMK2A, CAMK2B, CAMK2D, CAMK2G, CAMK4, CAMKK1, CAMKK2, CASK, CDC42BPA, CDC42BPB, CDC42BPG, CDC7, CDK1,
CDK10, CDK11A, CDK11B, CDK12, CDK13, CDK14, CDK15, CDK16, CDK17, CDK18, CDK19, CDK2, CDK20, CDK3, CDK4, CDK5, CDK6, CDK7, CDK8, CDK9, CDKL1, CDKL2, CDKL3, CDKL4, CDKL5,
CHEK1, CHEK2, CHUK, CILK1, CIT, CLK1, CLK2, CLK3, CLK4, CSNK1A1, CSNK1A1L, CSNK1D, CSNK1E, CSNK1G1, CSNK1G2, CSNK1G3, CSNK2A1, CSNK2A2, CSNK2A3, DAPK1, DAPK2, DAPK3, DCAF1, DCLK1, DCLK2,
DCLK3, DMPK, DSTYK, DYRK1A, DYRK1B, DYRK2, DYRK3, DYRK4, EEF2K, EIF2AK1, EIF2AK2, EIF2AK3, EIF2AK4, ERN1, ERN2, FAM20C, FASTK, GAK, GRK1, GRK2, GRK3, GRK4, GRK5, GRK6, GRK7,
GSK3A, GSK3B, HASPIN, HIPK1, HIPK2, HIPK3, HIPK4, HUNK, IKBKB, IKBKE, IRAK1, IRAK4, KALRN, KSR1, KSR2, LATS1, LATS2, LIMK1, LIMK2, LMTK1, LMTK2, LMTK3, LRRK1, LRRK2, MAK,
MAP2K1, MAP2K2, MAP2K3, MAP2K4, MAP2K5, MAP2K6, MAP2K7, MAP3K1, MAP3K10, MAP3K11, MAP3K12, MAP3K13, MAP3K14, MAP3K15, MAP3K19, MAP3K2, MAP3K20, MAP3K21, MAP3K3, MAP3K4, MAP3K5, MAP3K6, MAP3K7, MAP3K8, MAP3K9,
MAP4K1, MAP4K2, MAP4K3, MAP4K4, MAP4K5, MAPK1, MAPK10, MAPK11, MAPK12, MAPK13, MAPK14, MAPK15, MAPK3, MAPK4, MAPK6, MAPK7, MAPK8, MAPK9, MAPKAPK2, MAPKAPK3, MAPKAPK5, MARK1, MARK2, MARK3, MARK4,
MAST1, MAST2, MAST3, MAST4, MASTL, MELK, MINK1, MKNK1, MKNK2, MOK, MOS, MTOR, MYLK, MYLK2, MYLK3, MYLK4, MYO3A, MYO3B, NEK1, NEK10, NEK11, NEK2, NEK3, NEK4, NEK5,
NEK6, NEK7, NEK8, NEK9, NIM1K, NLK, NRK, NUAK1, NUAK2, OBSCN, OXSR1, PAK1, PAK2, PAK3, PAK4, PAK5, PAK6, PASK, PBK, PDIK1L, PDPK1, PHKG1, PHKG2, PIK3CA, PIK3CG,
PIK3R4, PIM1, PIM2, PIM3, PINK1, PKMYT1, PKN1, PKN2, PKN3, PLK1, PLK2, PLK3, PLK4, PNCK, PRKAA1, PRKAA2, PRKACA, PRKACB, PRKACG, PRKCA, PRKCB, PRKCD, PRKCE, PRKCG, PRKCH,
PRKCI, PRKCQ, PRKCZ, PRKD1, PRKD2, PRKD3, PRKDC, PRKG1, PRKG2, PRKX, PRP4K, PSKH1, PSKH2, RAF1, RIOK1, RIOK2, RIOK3, RIPK1, RIPK2, RIPK3, RIPK4, ROCK1, ROCK2, RPS6KA1, RPS6KA2,
RPS6KA3, RPS6KA4, RPS6KA5, RPS6KA6, RPS6KB1, RPS6KB2, RPS6KC1, RPS6KL1, SBK1, SBK2, SBK3, SGK1, SGK2, SGK3, SIK1, SIK2, SIK3, SLK, SMG1, SNRK, SPEG, SRPK1, SRPK2, SRPK3, STK10,
STK11, STK16, STK17A, STK17B, STK24, STK25, STK26, STK3, STK31, STK32A, STK32B, STK32C, STK33, STK35, STK36, STK38, STK38L, STK39, STK4, STK40, TAF1, TAOK1, TAOK2, TAOK3, TBK1,
TESK1, TESK2, TGFBR1, TGFBR2, TLK1, TLK2, TNIK, TNK2, TNNI3K, TP53RK, TRIO, TRPM6, TRPM7, TSSK1B, TSSK2, TSSK3, TSSK4, TSSK6, TTBK1, TTBK2, TTK, TTN, UHMK1, ULK1, ULK2,
ULK3, ULK4, VRK1, VRK2, WNK1, WNK2, WNK3, WNK4
